# RPL22L1

Organism: Homo sapiens
Source: Harmonizome dataset Pathway Commons Protein-Protein Interactions
Set type: interacting protein
Association: protein-protein associations from low-throughput or high-throughput protein-protein interaction data
Measurement: association by data aggregation

ribosomal protein L22-like 1.  (NCBI Entrez Gene Database, 200916)

Genes (49):
- DHX38 (DEAH-box helicase 38)
- COPRS (coordinator of PRMT5 and differentiation stimulator)
- CD2BP2 (CD2 cytoplasmic tail binding protein 2)
- USP39 (ubiquitin specific peptidase 39)
- RRP8 (ribosomal RNA processing 8)
- FARS2 (phenylalanyl-tRNA synthetase 2, mitochondrial)
- RPL3L (ribosomal protein L3 like)
- G3BP2 (G3BP stress granule assembly factor 2)
- TP53 (tumor protein p53)
- DDX10 (DEAD-box helicase 10)
- USP10 (ubiquitin specific peptidase 10)
- NOC3L (NOC3 like DNA replication regulator)
- DDX24 (DEAD-box helicase 24)
- PRPF4 (pre-mRNA splicing tri-snRNP complex factor PRPF4)
- RNH1 (ribonuclease/angiogenin inhibitor 1)
- PRP4K (pre-mRNA processing factor kinase PRP4K)
- TSR2 (TSR2 ribosome maturation factor)
- CAND1 (cullin associated and neddylation dissociated 1)
- RAD21 (RAD21 cohesin complex component)
- COPS6 (COP9 signalosome subunit 6)
- SNRNP27 (small nuclear ribonucleoprotein U4/U6.U5 subunit 27)
- NAA38 (N-alpha-acetyltransferase 38, NatC auxiliary subunit)
- PRPF6 (pre-mRNA processing factor 6)
- PRPF8 (pre-mRNA processing factor 8)
- SNRNP40 (small nuclear ribonucleoprotein U5 subunit 40)
- UBC (ubiquitin C)
- WDR36 (WD repeat domain 36)
- EFTUD2 (elongation factor Tu GTP binding domain containing 2)
- PRPF3 (pre-mRNA processing factor 3)
- SART1 (spliceosome associated factor 1, recruiter of U4/U6.U5 tri-snRNP)
- SNRNP200 (small nuclear ribonucleoprotein U5 subunit 200)
- ATXN2L (ataxin 2 like)
- DDX23 (DEAD-box helicase 23)
- PA2G4 (proliferation-associated 2G4)
- RPF2 (ribosome production factor 2 homolog)
- ZRANB2 (zinc finger RANBP2-type containing 2)
- TRMT10C (tRNA methyltransferase 10C, mitochondrial RNase P subunit)
- PRPF31 (pre-mRNA processing factor 31)
- MRM3 (mitochondrial rRNA methyltransferase 3)
- GNL2 (G protein nucleolar 2)
- NUP62 (nucleoporin 62)
- NUFIP2 (nuclear FMR1 interacting protein 2)
- TXNL4A (thioredoxin like 4A)
- NUP214 (nucleoporin 214)
- GAR1 (GAR1 ribonucleoprotein)
- RMP64 (ribonuclease MRP subunit p64)
- ASCC3 (activating signal cointegrator 1 complex subunit 3)
- UBAP2 (ubiquitin associated protein 2)
- UIMC1 (ubiquitin interaction motif containing 1)

Link: http://www.ncbi.nlm.nih.gov/gene/200916
